Cell type: CD8+ tissue-resident memory T cell, Kidney
Species: Homo sapiens
Database: CellMarker 2.0
Papers: JAK/STAT signaling controls the fate of CD8 + CD103 + tissue-resident memory T cell in lupus nephritis. Journal of autoimmunity 2020 (PMID 32085893)
Tissue: Kidney
Condition: normal

Marker genes (1):
- ITGAE (integrin subunit alpha E): reported as CD103; experiment (PMID 32085893)
